Gene set: SOX14
Species: Homo sapiens
Database: Harmonizome dataset Pathway Commons Protein-Protein Interactions
Description: SRY (sex determining region Y)-box 14. This intronless gene encodes a member of the SOX (SRY-related HMG-box) family of transcription factors involved in the regulation of embryonic development and in the determination of the cell fate. The encoded protein may act as a transcriptional regulator after forming a protein complex with other proteins. Mutations in this gene are suggested to be responsible for the limb defects associated with blepharophimosis, ptosis, epicanthus inversus syndrome (BPES) and Mobius syndrome. [provided by RefSeq, Jul 2008] (NCBI Entrez Gene Database, 8403)
Link: http://www.ncbi.nlm.nih.gov/gene/8403
Set type: interacting protein
Association: protein-protein associations from low-throughput or high-throughput protein-protein interaction data
Measurement: association by data aggregation

Genes (1):
- ZDHHC17 (zDHHC palmitoyltransferase 17)
